sulfation-related bone disorder
Homo sapiens, GenCC gene-disease validity submissions

Identifier: MONDO:0019688

Genes (1):
- SLC13A1 (solute carrier family 13 member 1): moderate (autosomal recessive, PanelApp Australia) PMID:36175384
